Organism: Homo sapiens
Source: Enrichr library Rare Diseases AutoRIF Gene Lists
Set type: genes associated with a disease
Resource: https://amp.pharm.mssm.edu/geneshot/

Genes (125):
- ABO (ABO, alpha 1-3-N-acetylgalactosaminyltransferase and alpha 1-3-galactosyltransferase)
- ACE (angiotensin I converting enzyme)
- ACTA2 (actin alpha 2, smooth muscle)
- ALPP (alkaline phosphatase, placental)
- AMACR (alpha-methylacyl-CoA racemase)
- AMY1B (amylase alpha 1B)
- AMY2A (amylase alpha 2A)
- AMY2B (amylase alpha 2B)
- APAF1 (apoptotic peptidase activating factor 1)
- BAD (BCL2 associated agonist of cell death)
- BAX (BCL2 associated X, apoptosis regulator)
- BCR (BCR activator of RhoGEF and GTPase)
- BMP4 (bone morphogenetic protein 4)
- BOLL (boule RNA binding protein)
- CAD (carbamoyl-phosphate synthetase 2, aspartate transcarbamylase, and dihydroorotase)
- CAST (calpastatin)
- CCN1 (cellular communication network factor 1)
- CCS (copper chaperone for superoxide dismutase)
- CDX2 (caudal type homeobox 2)
- CEACAM5 (CEA cell adhesion molecule 5)
- CELSR3 (cadherin EGF LAG seven-pass G-type receptor 3)
- CHAD (chondroadherin)
- CHRM3 (cholinergic receptor muscarinic 3)
- CIC (capicua transcriptional repressor)
- CKAP4 (cytoskeleton associated protein 4)
- CLDN4 (claudin 4)
- CNTNAP3 (contactin associated protein family member 3)
- COIL (coilin)
- CPO (carboxypeptidase O)
- CRKL (CRK like proto-oncogene, adaptor protein)
- CTNNB1 (catenin beta 1)
- CYP2E1 (cytochrome P450 family 2 subfamily E member 1)
- DAP (death associated protein)
- DPT (dermatopontin)
- DSP (desmoplakin)
- DVL1 (dishevelled segment polarity protein 1)
- EFNB1 (ephrin B1)
- EGF (epidermal growth factor)
- EGFR (epidermal growth factor receptor)
- ERAS (ES cell expressed Ras)
- FES (FES proto-oncogene, tyrosine kinase)
- FGF10 (fibroblast growth factor 10)
- FGF2 (fibroblast growth factor 2)
- FGF7 (fibroblast growth factor 7)
- FGFR2 (fibroblast growth factor receptor 2)
- FOLH1 (folate hydrolase 1)
- FZD5 (frizzled class receptor 5)
- GAN (gigaxonin)
- HBEGF (heparin binding EGF like growth factor)
- HGF (hepatocyte growth factor)
- HNF1B (HNF1 homeobox B)
- HP (haptoglobin)
- HPSE2 (heparanase 2 (inactive))
- IAPP (islet amyloid polypeptide)
- IL13 (interleukin 13)
- IL18 (interleukin 18)
- INS (insulin)
- ISL1 (ISL LIM homeobox 1)
- ITCH (itchy E3 ubiquitin protein ligase)
- KIT (KIT proto-oncogene, receptor tyrosine kinase)
- KLHL27 (kelch like family member 27)
- KRAS (KRas proto-oncogene, GTPase)
- KY (kyphoscoliosis peptidase)
- LRIG2 (leucine rich repeats and immunoglobulin like domains 2)
- LRP1 (LDL receptor related protein 1)
- LRP10 (LDL receptor related protein 10)
- LZTR1 (leucine zipper like post translational regulator 1)
- MAK (male germ cell associated kinase)
- MMP23B (matrix metallopeptidase 23B)
- MSC (musculin)
- MSN (moesin)
- MSX1 (msh homeobox 1)
- MTHFR (methylenetetrahydrofolate reductase)
- MTR (5-methyltetrahydrofolate-homocysteine methyltransferase)
- MYH9 (myosin heavy chain 9)
- NPY (neuropeptide Y)
- NRL (neural retina leucine zipper)
- OTX1 (orthodenticle homeobox 1)
- PALM (paralemmin)
- PARM1 (prostate androgen-regulated mucin-like protein 1)
- PDF (peptide deformylase, mitochondrial)
- PERP (p53 apoptosis effector related to PMP22)
- PGP (phosphoglycolate phosphatase)
- PIP (prolactin induced protein)
- PLAGL1 (PLAG1 like zinc finger 1)
- POR (cytochrome p450 oxidoreductase)
- PORCN (porcupine O-acyltransferase)
- PSAP (prosaposin)
- PTER (phosphotriesterase related)
- PTH (parathyroid hormone)
- PVR (PVR cell adhesion molecule)
- RAN (RAN, member RAS oncogene family)
- SACS (sacsin molecular chaperone)
- SALL1 (spalt like transcription factor 1)
- SF1 (splicing factor 1)
- SHH (sonic hedgehog signaling molecule)
- SHOX (SHOX homeobox)
- SLC20A1 (solute carrier family 20 member 1)
- SMS (spermine synthase)
- SPR (sepiapterin reductase)
- SRI (sorcin)
- SRY (sex determining region Y)
- STRAP (serine/threonine kinase receptor associated protein)
- SYNPO2 (synaptopodin 2)
- TANK (TRAF family member associated NFKB activator)
- TEF (TEF transcription factor, PAR bZIP family member)
- TGFB1 (transforming growth factor beta 1)
- THAP7 (THAP domain containing 7)
- THBD (thrombomodulin)
- TNN (tenascin N)
- TP53 (tumor protein p53)
- TP63 (tumor protein p63)
- TRIO (trio Rho guanine nucleotide exchange factor)
- TUB (TUB bipartite transcription factor)
- VIP (vasoactive intestinal peptide)
- WIZ (WIZ zinc finger)
- WNT10A (Wnt family member 10A)
- WNT11 (Wnt family member 11)
- WNT16 (Wnt family member 16)
- WNT3 (Wnt family member 3)
- WNT5A (Wnt family member 5A)
- WNT6 (Wnt family member 6)
- WNT7A (Wnt family member 7A)
- WNT8B (Wnt family member 8B)
- WNT9B (Wnt family member 9B)

Gene set: Exstrophy of the bladder
